NCI-H526
Homo sapiens, Harmonizome dataset COSMIC Cell Line Gene Mutation Profiles

Human small cell lung cancer cell line; established from a 55 years old caucasian male. (BRENDA Tissue and Enzyme Source Ontology, BTO_0005366)

Set type: cell line
Association: gene-cell line associations by mutation of gene in cell line
Measurement: gene mutation by data aggregation

Genes (577):
FIGN COL3A1 PLCH1 NLRP8 SLFN13 FAM9C KIN UGT2B4 PKD1L1 MUC16 CD1C APOC1 PEX5 ZBBX RNF213 PLB1 PLOD3 ATAD5 POLR3C CCDC102B PCDHGA2 PDE4A SCN11A RCE1 MAGED2
USP24 TCHH RGS13 COL8A1 DDX3Y ANXA9 NAA25 GPBAR1 NUP133 GIT2 ARAP2 MAGEB10 LINS1 ADAMTS20 BRINP3 LCE3D FRMD8 GFM2 THSD7B CLVS2 PRDM14 TNS2 CLCNKA HFM1 ZNF398
APOA5 ODAM SLC4A9 PNLDC1 LGALS12 TLR2 CDSN GPR83 CRYBB2 PSD2 TSHZ1 KDM5A TJP3 LYST CD36 ADAMTSL2 ADGRA2 GLIS3 KCNK6 LRRC66 DOCK7 OR2F2 GPATCH2 H3-7 LYPD4
PKHD1L1 LIN9 ZEB2 TMEM175 KIAA1755 HTR3B ASPSCR1 OR8J3 SPTBN4 CCIN NLRP4 DES SPDYC TC2N DLGAP4 ELMOD1 ROS1 ZSWIM5 MEFV BRPF1 AEN IREB2 SEC23A CEP112 COQ3
SLC2A13 OAS3 ARL4AP1 SALL4 ZNF185 EDEM1 GYS2 OPTN CAPZA3 DCT SLCO2A1 MICAL3 COL19A1 RAB3GAP1 RYR2 CDCA5 OSBP2 STAB1 MOB3B MPP2 PCDHB7 MYBPC2 ZNF729 GLYATL3 OR2T27
ITPRID1 SLITRK2 SRSF5 GPI PTBP2 FRG1 CUX1 FAM135B TUT1 VAV2 LMO7 SWT1 BCAS3 PIAS2 TECPR2 FAM47A MDGA1 OR9G4 HMCN1 TCTN2 IGF2R MBTD1 OR2A2 TXK TTC21B
PREX2 PPARGC1A ZMYM4 FBLN2 ARHGAP35 SPEG KIF14 MYOM3 CUL5 SLC25A42 HTN3 ALPK3 SAMD15 ASRGL1 CDH10 GPRC6A KCTD16 BRF1 TP53 ARHGAP21 EYS FGA NUP210L CAMSAP2 CCR3
ZSCAN1 NEDD4 TMPO SEL1L3 NOVA1 SIGLEC12 NIPAL1 ANK2 RAD21 KLC1 COA3 DPP10 CYP3A43 ZNF449 GOLIM4 FBXW2 SPAG17 MCM5 GHR SEMA4A ENDOU ABCA8 COIL TBX5 UBC
ASAP2 UTS2 NACA HYCC1 KIR3DL2 OR9G1 PSMA8 ZNF658 MUC21 EPHX1 SIGLEC10 HELB BTBD9 DNAH9 ANKRD55 DNAJC6 ANKRD30B CDKL4 LAMA1 OR5A1 NLGN4Y CATSPERG NPTX2 ZNF599 SUMO4
AP2A1 LAMC2 MAGEB4 VAV3 RANBP2 CD163 BICRAL FOLH1 NT5E OR4C3 H1-7 PIK3CG LIPH IRS1 ADARB2 MTDH OTOF KIF19 PER2 OR11L1 GALNT17 LAMB3 DDX12P MED13L CAPN11
DLG5 MUC5AC PABPC3 KIR3DL1 ANKRD30A CCDC40 NWD1 PLCE1 PPIH SLCO5A1 LUZP1 CFAP251 CHRNB3 TBX15 CUBN TOGARAM1 PSMD1 ASXL3 E2F7 CSMD3 FLG SLC8A2 OTC FHOD1 OR5AP2
EP400 MAP3K9 KRABD4 TRIO AP3B1 TRPM8 ESPL1 EPHA3 BAZ2B SLC39A7 AKAP6 ZSCAN21 DCTN1 DCAF12L1 ADARB1 WDTC1 PCDHB13 POLR1A CNTNAP5 SMG1 TTN DDR1 ANOS1 OR5H1 MARK1
PDE3B CEP57L1 EFHC1 PCDH8 MALT1 MYO18B MAP1A GMPR NPHP3 SMOX NPAS1 TEX15 CRYBG1 PDCD6 POSTN FZD9 JMJD7 MUC19 ALPK2 SFSWAP OR2H2 MARCHF6 TMEM255B ADAMTS14 KDM2B
TBXT DPYSL4 ZNF385D KIRREL3 NCAM2 NIBAN3 GLRX2 JMJD7-PLA2G4B GARRE1 CDYL2 NSD3 GNAS H4C12 NPEPL1 BLTP3B ITSN2 SLC5A10 PIK3C2G AKAP9 AP2B1 EMILIN2 RIN1 BTN2A1 SPDL1 PNMA3
MAP3K19 FGFR3 MAGEC1 SYNE1 IDH3B THSD1 MRI1 OPN5 GADL1 CLCN1 GRM5 FBXO34 GGNBP1 RASSF4 TINAG LONP1 ZNF318 SLCO1A2 SLC1A3 CC2D2A STAB2 KIRREL1 HINFP VPS13B CIDEC
SIPA1L2 CC2D1A EEF1DP1 AR OR4L1 WLS RPL30 POLE PTPRD BCAM NAALAD2 BRWD3 TMPRSS3 CDH8 BTBD8 FAT3 ADGRB3 SMUG1 CCDC77 MAP4K2 BMAL2 MUC4 SLC5A3 FAT1 MUC5B
CFHR4 SACS MROH2A H2AC7 CROT SLC1A1 C6 MBTPS2 MYH15 HCK CELSR2 ZNF443 OR5V1 H2AZP2 NOL12 AUTS2 FCRL5 PDE6C NLRP12 DHX9 TOP1 C1RL SIVA1 OR7G2 NBPF10
TRAM1L1 CLASRP NAV3 ISG20L2 TFAP2D PPP2R1A TMEM151B ATRNL1 SCRT1 TLR10 SEMA3D WDR20 DCHS1 HPS3 TTC7A TNNI3K ARID1B ITPKB ATP6V1B1 TNKS RBMS3 RNF185 DNTT OR5L2 PAK3
MTUS2 KCNQ3 ERAL1 RABGGTB MED20 PCDH15 CA5A GPR141 CD163L1 IFT74 SYNDIG1 USH2A POTED DRD5 PNPLA6 ZNF493 SEZ6L FERMT2 PCDHG@ TP53BP1 MYBPHL CDH7 DST CCT8L2 EPB41L1
ST18 GFOD2 RAET1G ZNF208 PNLIP ATRX SUMF1 FRG2C METTL21A OSBPL3 AIFM3 LSP1 FUBP1 SLC6A5 PARD3 DPP4 MYH1 A1CF DOP1A NLRP9 H3-4 ABCG1 ACOT12 GRIK2 AAMP
REG3G RSPH10B2 SDK1 DISP2 TRIM62 SLC27A5 TTC29 IRAG2 MACF1 PRUNE2 MUC17 IFT43 ITPR1 SH3TC1 ZNF536 SNX19 SRA1 CD1B COL12A1 DPYS CFAP52 UNC13C NARS2 OR5H6 MFF
PBRM1 EPHA5 BZW2 CYP4F2 MIPOL1 AOX1 EML6 SLC30A6 ZCCHC24 SRGAP2 IFT81 ROBO3 LMOD2 PRPF8 CSPG4 GRIN2B FRY MEX3B POM121L2 IL31RA SPATS2L DTL SLC44A5 HYDIN CACNA1H
MARCHF3 MED12L ELAVL2 ACKR1 QSOX1 GPD1 ITFG1 ABCC1 EIF3M RUMY2 OR10G9 MYEF2 EFR3A OSR2 AKIRIN2 USP51 H2AC14 KIF13A CBLL2 OR56B1 KRTAP10-1 SMS WDR91 YJU2B RSBN1L
GPLD1 SLC9C1
